Organism: Homo sapiens
Source: Gene Ontology annotations
Aspect: biological process
Evidence codes: IBA biological aspect of ancestor; IEA electronic annotation; IMP mutant phenotype; ISS sequence or structural similarity

Genes annotated directly (7):
- SHOX2 (SHOX homeobox 2): involved in, IEA
- MYOD1 (myogenic differentiation 1): involved in, IBA
- MYOG (myogenin): involved in, ISS; IBA; IEA
- ACTN3 (actinin alpha 3): involved in, IEA
- MYF5 (myogenic factor 5): involved in, IBA
- MYF6 (myogenic factor 6): involved in, IBA
- LMOD3 (leiomodin 3): involved in, IMP PMID:25250574

GO term: positive regulation of skeletal muscle fiber development
Any process that activates, maintains or increases the rate of skeletal muscle fiber development. Muscle fibers are formed by the maturation of myotubes. They can be classed as slow, intermediate/fast or fast.
Identifier: GO:0048743
Synonyms: positive regulation of skeletal muscle fibre development; positive regulation of skeletal myofiber development; positive regulation of skeletal myofibre development; up regulation of skeletal muscle fiber development; up-regulation of skeletal muscle fiber development; upregulation of skeletal muscle fiber development
Parent terms: is a positive regulation of cell development; is a positive regulation of skeletal muscle tissue development; is a regulation of skeletal muscle fiber development; is a positive regulation of striated muscle cell differentiation
Regulates: positively regulates skeletal muscle fiber development
